Organism: Xenopus laevis
Source: Alliance of Genome Resources disease annotations
Evidence codes: IEA electronic annotation

Associated genes (1):
- cc2d2a.L (coiled-coil and C2 domain containing 2A L homeolog): implicated via orthology, IEA based on CC2D2A (Hsa)

Disease: retinitis pigmentosa 93
A retinitis pigmentosa characterized by mild to moderate rod-cone dystrophy with onset in the second or third decade of life. Patients have constricted visual fields with macular sparing and show mildly reduced visual acuity with mild to high myopia that has material basis in compound heterozygous mutation in the CC2D2A gene on chromosome 4p15.
Identifier: DOID:0061105
Synonyms: RP93
Parent terms: is a autosomal recessive disease; is a retinitis pigmentosa
